Kleefstra syndrome
Homo sapiens, Rat Genome Database disease ontology annotations

A syndrome that is characterized by developmental delay and intellectual disability, severely limited or absent speech, and weak muscle tone.

Identifier: DOID:0080597
Parent terms: is a intellectual disability; is a congenital heart disease; is a syndrome; is a Craniofacial Abnormalities
Child terms with annotated genes: Kleefstra syndrome 1 (13); Kleefstra syndrome 2 (1)
Evidence codes: IAGP association of genotype and phenotype; IDA direct assay; ISO sequence orthology

Genes annotated directly (1):
- EHMT1 (euchromatic histone lysine methyltransferase 1): IAGP PMID:21910222; IAGP from ClinVar PMID:25741868; IDA PMID:21538692; 1 more

Further genes annotated to more specific terms (13):
- ABCC9 (ATP binding cassette subfamily C member 9)
- DSP (desmoplakin)
- HADHB (hydroxyacyl-CoA dehydrogenase trifunctional multienzyme complex subunit beta)
- KIF16B (kinesin family member 16B)
- KMT2C (lysine methyltransferase 2C)
- LAMA5 (laminin subunit alpha 5)
- MYOF (myoferlin)
- NRDC (nardilysin convertase)
- PAEP (progestagen associated endometrial protein)
- SFTPA1 (surfactant protein A1)
- TASP1 (taspase 1)
- TBC1D4 (TBC1 domain family member 4)
- ZMYM2 (zinc finger MYM-type containing 2)
